# neonatal diabetes mellitus with congenital hypothyroidism

Organism: Mus musculus
Source: Rat Genome Database disease ontology annotations
Evidence codes: IAGP association of genotype and phenotype; ISO sequence orthology

A neonatal diabetes that is characterized by intrauterine growth retardation, hypothyroidism and onset of nonimmune diabetes mellitus within the first few weeks of life, and that has material basis in homozygous or compound heterozygous mutations in the GLIS3 gene on chromosome 9p24.

Genes annotated directly (1):
- Glis3 (GLIS family zinc finger 3): IAGP from MouseDO; ISO from CTD; ISO from OMIM; 1 more

Identifier: DOID:0060638
Synonyms: NDH; NDH syndrome
Parent terms: is a congenital hypothyroidism; is a autosomal recessive disease; is a neonatal diabetes mellitus
